GO term: glycerol transmembrane transport
Species: Pseudomonas aeruginosa PAO1
Database: Gene Ontology annotations
Description: The directed movement of glycerol across a membrane. Glycerol is 1,2,3-propanetriol, a sweet, hygroscopic, viscous liquid, widely distributed in nature as a constituent of many lipids.
Identifier: GO:0015793
Parent terms: is a polyol transmembrane transport; is a carbohydrate transmembrane transport
Aspect: biological process
Evidence codes: IBA biological aspect of ancestor

Genes annotated directly (1):
- glpF (glycerol uptake facilitator protein): involved in, IBA
